cellular response to salt
Aspergillus nidulans FGSC A4, Gene Ontology annotations

Any process that results in a change in state or activity of a cell (in terms of movement, secretion, enzyme production, gene expression, etc.) as a result of a salt stimulus.

Identifier: GO:1902075
Parent terms: is a cellular response to chemical stimulus; is a response to salt
Aspect: biological process
Evidence codes: IMP mutant phenotype

Genes annotated directly (1):
- ANIA_07250 (protein nha1): acts upstream of or within positive effect, IMP PMID:12038978
